Organism: Macaca mulatta
Source: Gene Ontology annotations
Aspect: biological process
Evidence codes: IEA electronic annotation

Genes annotated directly (3):
- YBX3 (Y-box binding protein 3): involved in, IEA
- EPO (erythropoietin): involved in, IEA
- PTGS2 (prostaglandin-endoperoxide synthase 2): involved in, IEA

GO term: negative regulation of intrinsic apoptotic signaling pathway in response to osmotic stress
Any process that stops, prevents or reduces the frequency, rate or extent of intrinsic apoptotic signaling pathway in response to osmotic stress.
Identifier: GO:1902219
Synonyms: down regulation of intrinsic apoptotic signaling pathway in response to osmotic stress; down-regulation of intrinsic apoptotic signaling pathway in response to osmotic stress; downregulation of intrinsic apoptotic signaling pathway in response to osmotic stress
Parent terms: is a regulation of intrinsic apoptotic signaling pathway in response to osmotic stress; is a negative regulation of intrinsic apoptotic signaling pathway
Regulates: negatively regulates intrinsic apoptotic signaling pathway in response to osmotic stress
